Gene set: single-stranded DNA-binding protein complex
Species: Homo sapiens
Database: Enrichr library Jensen COMPARTMENTS
Set type: proteins located in a subcellular compartment
Resource: http://compartments.jensenlab.org/

Genes (219):
ADAT2, ALKBH1, APOE, APOH, AQP4, ART1, ATM, ATR, ATRIP, BRIP1, BTF3, BTNL2, C4A, CA5B, CA6, CD4, CD40LG, CD79A, CDC7, CDK2, CDSN, CENPB, CENPV, CHEK1, CHEK2,
CHRM3, CHTF18, CKS2, CMBL, COIL, CRP, CRYBG1, CSN2, DDX41, DMWD, DNA2, DNAJB1, DNAJC2, DNAJC21, DOCK11, DSCC1, DTYMK, ELF5, ENDOG, EPRS1, ERCC2, ERCC4, ERCC5, ETNK1, EXO1,
EXOSC10, FAM120C, FBXL5, FST, FTMT, FUBP3, GAGE12G, GALK1, GGCT, GGN, GLI3, GOLPH3, GP5, GPANK1, GPLD1, GPR148, H1-0, HARS1, HARS2, HELQ, HFM1, HLA-DPB1, HLA-DQA1, HLA-DRB1, HLA-DRB5,
HNRNPA1, HNRNPC, HSPA14, HSPA4, HSPA8, HSPBP1, HSPG2, HUS1, IL17C, INTS3, ITGAD, KCTD5, KIFAP3, KLHL12, KLHL7, KLLN, LAPTM4A, LARGE-AS1, LCT, LDB1, LDB2, LHX2, LILRA3, LTN1, MAN2C1,
MCAT, MCM3, MCM4, MGAM, MGME1, MLH1, MPO, MTERF3, MUC13, MYC, NABP1, NABP2, NDUFA2, NUP188, NUP210, OCA2, OR13H1, P3H2, PAGE1, PDGFA, PGP, PHF12, PIF1, PIP, PLS1,
PML, POLA1, POLG, POLG2, POLH, POLK, POLRMT, POT1, PPAN, PRIMPOL, PRNA, PRTN3, PURA, PURB, QRSL1, RAD17, RAD18, RAD51, RAD52, RAD9A, RBMS1, RECQL, REXO1L1P, RFC1, RFC2,
RFC4, RFWD3, RIT2, RLIM, RMI1, RMI2, RNASEH2A, RNF2, RNF34, RNY3, RO60, RPA1, RPA2, RPA3, RPA4, RPAIN, RPL23, RPL39, SERPING1, SLC25A4, SNRNP70, SOHLH1, SOHLH2, SPANXA1, SPATA22,
SPSB3, SPTAN1, SRSF1, SSB, SSBP1, SSBP2, SSBP3, SSNA1, STN1, SUB1, TACSTD2, TBXT, TCTA, TDP2, TEAD2, TENT4A, TERF1, TERT, TFAM, TG, TINF2, TMEM11, TNFRSF25, TNFSF13B, TOP1,
TOPBP1, TOR1A, TOR1B, TP53, TPD52L1, TPO, TRIM21, TRIM24, TRK-CTT2, TSN, TSNAX, TUFM, TWNK, UNG, WDR11, WRN, XPA, YBX1, ZRANB3
